Organism: Xenopus tropicalis
Source: Gene Ontology annotations
Aspect: cellular component
Evidence codes: IBA biological aspect of ancestor; ISS sequence or structural similarity

Genes annotated directly (2):
- flrt3 (fibronectin leucine rich transmembrane protein 3): located in, ISS
- fmr1 (fragile X messenger ribonucleoprotein 1): located in, ISS

Genes annotated directly: is active in, IBA (11):
kcnc1 sncg kcna2 sncb ntrk2 LOC100497714 kcnc4 snca npff kcnc2 cdh8

Further genes annotated to more specific terms (26):
- ap3d1 (adaptor related protein complex 3 subunit delta 1)
- calb1 (calbindin 1)
- calb2 (calbindin 2)
- cplx1 (complexin 1)
- cplx2 (complexin 2)
- cplx4 (complexin 4)
- lman1l (lectin, mannose-binding, 1 like)
- LOC101732756
- napa (NSF attachment protein alpha)
- napb (NSF attachment protein beta)
- nmu (neuromedin U)
- ophn1 (oligophrenin 1)
- prss12 (serine protease 12)
- scgn (secretagogin, EF-hand calcium binding protein)
- slc18a1 (solute carrier family 18 member A1)
- slc18a1.3 (solute carrier family 18 member A1 gene 3)
- slc18a1.4 (solute carrier family 18 member A1 gene 4)
- slc18a1.5 (solute carrier family 18 member A1 gene 5)
- slc18a1.7 (solute carrier family 18 member A1 gene 7)
- slc18a1.8 (solute carrier family 18 member A1 gene 8)
- slc18a2 (solute carrier family 18 member A2)
- slc18a3 (solute carrier family 18 (vesicular acetylcholine transporter), member 3)
- unc13a (unc-13 homolog A)
- unc13b (unc-13 homolog B)
- unc13c (unc-13 homolog C)
- XB5845204 (provisional ortholog of complexin 4)

GO term: axon terminus
Terminal inflated portion of the axon, containing the specialized apparatus necessary to release neurotransmitters. The axon terminus is considered to be the whole region of thickening and the terminal button is a specialized region of it.
Identifier: GO:0043679
Synonyms: axon terminal; nerve ending
Parent terms: is a neuron projection terminus; is a presynapse; part of distal axon
Child terms with annotated genes: terminal bouton (26)
